# Hyperlipoproteinemia type 1

Organism: Homo sapiens
Source: Enrichr library Rare Diseases AutoRIF Gene Lists
Set type: genes associated with a disease
Resource: https://amp.pharm.mssm.edu/geneshot/

Genes (133):
- ABCA1 (ATP binding cassette subfamily A member 1)
- ABCC6 (ATP binding cassette subfamily C member 6)
- ABCG1 (ATP binding cassette subfamily G member 1)
- ABCG5 (ATP binding cassette subfamily G member 5)
- ABCG8 (ATP binding cassette subfamily G member 8)
- ACD (ACD shelterin complex subunit and telomerase recruitment factor)
- ACE (angiotensin I converting enzyme)
- ADIPOQ (adiponectin, C1Q and collagen domain containing)
- AGA (aspartylglucosaminidase)
- AICDA (activation induced cytidine deaminase)
- ALOX5 (arachidonate 5-lipoxygenase)
- ALOX5AP (arachidonate 5-lipoxygenase activating protein)
- AMN (amnion associated transmembrane protein)
- AMT (aminomethyltransferase)
- ANG (angiogenin)
- ANGPTL3 (angiopoietin like 3)
- APOA1 (apolipoprotein A1)
- APOA2 (apolipoprotein A2)
- APOA5 (apolipoprotein A5)
- APOB (apolipoprotein B)
- APOBEC1 (apolipoprotein B mRNA editing enzyme catalytic subunit 1)
- APOC2 (apolipoprotein C2)
- APOC3 (apolipoprotein C3)
- APOE (apolipoprotein E)
- ARC (activity regulated cytoskeleton associated protein)
- BAD (BCL2 associated agonist of cell death)
- BID (BH3 interacting domain death agonist)
- C3 (complement C3)
- C4B (complement C4B (Chido/Rodgers blood group))
- C7 (complement C7)
- CA2 (carbonic anhydrase 2)
- CAD (carbamoyl-phosphate synthetase 2, aspartate transcarbamylase, and dihydroorotase)
- CAPS (calcyphosine)
- CCL2 (C-C motif chemokine ligand 2)
- CCL4 (C-C motif chemokine ligand 4)
- CCR2 (C-C motif chemokine receptor 2)
- CCS (copper chaperone for superoxide dismutase)
- CD14 (CD14 molecule)
- CD36 (CD36 molecule (CD36 blood group))
- CD4 (CD4 molecule)
- CD40 (CD40 molecule)
- CD68 (CD68 molecule)
- CETP (cholesteryl ester transfer protein)
- CRP (C-reactive protein)
- CYP3A4 (cytochrome P450 family 3 subfamily A member 4)
- CYP7A1 (cytochrome P450 family 7 subfamily A member 1)
- DBP (D-box binding PAR bZIP transcription factor)
- DGAT1 (diacylglycerol O-acyltransferase 1)
- EGF (epidermal growth factor)
- F2 (coagulation factor II, thrombin)
- FAS (Fas cell surface death receptor)
- FGF21 (fibroblast growth factor 21)
- FH (fumarate hydratase)
- FURIN (furin, paired basic amino acid cleaving enzyme)
- GPI (glucose-6-phosphate isomerase)
- GPIHBP1 (glycosylphosphatidylinositol anchored high density lipoprotein binding protein 1)
- GPT (glutamic--pyruvic transaminase)
- HBA1 (hemoglobin subunit alpha 1)
- HBP1 (HMG-box transcription factor 1)
- HMGCR (3-hydroxy-3-methylglutaryl-CoA reductase)
- HP (haptoglobin)
- ICAM1 (intercellular adhesion molecule 1)
- IL10 (interleukin 10)
- INS (insulin)
- KIT (KIT proto-oncogene, receptor tyrosine kinase)
- KL (klotho)
- LAT (linker for activation of T cells)
- LBP (lipopolysaccharide binding protein)
- LCAT (lecithin-cholesterol acyltransferase)
- LDLR (low density lipoprotein receptor)
- LDLRAP1 (low density lipoprotein receptor adaptor protein 1)
- LIPA (lipase A, lysosomal acid type)
- LIPC (lipase C, hepatic type)
- LIPG (lipase G, endothelial type)
- LIPH (lipase H)
- LMF1 (lipase maturation factor 1)
- LOX (lysyl oxidase)
- LPA (lipoprotein(a))
- LPL (lipoprotein lipase)
- LRP1 (LDL receptor related protein 1)
- LRP5 (LDL receptor related protein 5)
- LSR (lipolysis stimulated lipoprotein receptor)
- MAK (male germ cell associated kinase)
- MAL (mal, T cell differentiation protein (MAL blood group))
- MICA (MHC class I polypeptide-related sequence A)
- MIP (major intrinsic protein of lens fiber)
- MMP9 (matrix metallopeptidase 9)
- MTHFR (methylenetetrahydrofolate reductase)
- MYC (MYC proto-oncogene, bHLH transcription factor)
- MYLIP (myosin regulatory light chain interacting protein)
- NMS (neuromedin S)
- NOTO (notochord homeobox)
- NPC1L1 (NPC1 like intracellular cholesterol transporter 1)
- OLR1 (oxidized low density lipoprotein receptor 1)
- PALM (paralemmin)
- PAM (peptidylglycine alpha-amidating monooxygenase)
- PCSK9 (proprotein convertase subtilisin/kexin type 9)
- PGF (placental growth factor)
- PIP (prolactin induced protein)
- PLAUR (plasminogen activator, urokinase receptor)
- PLTP (phospholipid transfer protein)
- POLI (DNA polymerase iota)
- POMC (proopiomelanocortin)
- PON1 (paraoxonase 1)
- POR (cytochrome p450 oxidoreductase)
- PTS (6-pyruvoyltetrahydropterin synthase)
- REN (renin)
- RHO (rhodopsin)
- SCAP (SREBF chaperone)
- SCARB1 (scavenger receptor class B member 1)
- SELE (selectin E)
- SLCO1B1 (solute carrier organic anion transporter family member 1B1)
- SMPD1 (sphingomyelin phosphodiesterase 1)
- SOD1 (superoxide dismutase 1)
- SORL1 (sortilin related receptor 1)
- SP1 (Sp1 transcription factor)
- SREBF1 (sterol regulatory element binding transcription factor 1)
- SREBF2 (sterol regulatory element binding transcription factor 2)
- SST (somatostatin)
- STAP1 (signal transducing adaptor family member 1)
- TAT (tyrosine aminotransferase)
- TERT (telomerase reverse transcriptase)
- TF (transferrin)
- TFPI (tissue factor pathway inhibitor)
- TG (thyroglobulin)
- TGFA (transforming growth factor alpha)
- TLE5 (TLE family member 5, transcriptional modulator)
- TNF (tumor necrosis factor)
- TTPA (alpha tocopherol transfer protein)
- TYR (tyrosinase)
- UBC (ubiquitin C)
- VLDLR (very low density lipoprotein receptor)
- VWF (von Willebrand factor)
